gga-miR-6680-3p
Gallus gallus, miRDB v6.0

Method: targets predicted by MirTarget, scored from 50 to 100; a score above 80 is most likely real

Predicted targets, score 80 to 90 (71):
- AADACL4B (arylacetamide deacetylase like 4B)
- ACADS (acyl-CoA dehydrogenase, C-2 to C-3 short chain)
- AHCYL2 (adenosylhomocysteinase like 2)
- CARS (cysteinyl-tRNA synthetase)
- CDK8 (cyclin dependent kinase 8)
- CELF4 (CUGBP Elav-like family member 4)
- CNTFR (ciliary neurotrophic factor receptor)
- COMT (catechol-O-methyltransferase)
- DCDC2 (doublecortin domain containing 2)
- DDO (D-aspartate oxidase)
- DRC3 (dynein regulatory complex subunit 3)
- EPHA5 (EPH receptor A5)
- ERCC6L2 (ERCC excision repair 6 like 2)
- EXPH5 (exophilin 5)
- FKBP14 (FK506 binding protein 14)
- FUBP1 (far upstream element binding protein 1)
- GABBR2 (gamma-aminobutyric acid type B receptor subunit 2)
- GDAP1 (ganglioside induced differentiation associated protein 1)
- GRIN2A (glutamate ionotropic receptor NMDA type subunit 2A)
- HMGCLL1 (3-hydroxy-3-methylglutaryl-CoA lyase like 1)
- HTATSF1 (HIV-1 Tat specific factor 1)
- IRF2 (interferon regulatory factor 2)
- KCTD2 (potassium channel tetramerization domain containing 2)
- KLHL34 (kelch like family member 34)
- LOC107049447 (uncharacterized LOC107049447)
- LOC420486 (mycocerosic acid synthase-like)
- LOC428525 (histamine H3 receptor-like)
- METTL11B (methyltransferase like 11B)
- NAALADL2 (N-acetylated alpha-linked acidic dipeptidase like 2)
- NCF4 (neutrophil cytosolic factor 4)
- NEU2 (neuraminidase 2)
- NKD1 (naked cuticle homolog 1)
- OLFM1 (olfactomedin 1)
- PACRG (PARK2 coregulated)
- PACRGL (parkin coregulated like)
- PAX9 (paired box 9)
- PCSK2 (proprotein convertase subtilisin/kexin type 2)
- PPARA (peroxisome proliferator activated receptor alpha)
- PRKD1 (protein kinase D1)
- PSD3 (pleckstrin and Sec7 domain containing 3)
- PSMC3IP (PSMC3 interacting protein)
- RGS9BP (regulator of G-protein signaling 9 binding protein)
- RMI1 (RecQ mediated genome instability 1)
- RNASEH2B (ribonuclease H2 subunit B)
- RNF180 (ring finger protein 180)
- RP9 (retinitis pigmentosa 9 (autosomal dominant))
- SCN8A (sodium voltage-gated channel alpha subunit 8)
- SEMA3A (semaphorin 3A)
- SFMBT1 (Scm like with four mbt domains 1)
- SHISA9 (shisa family member 9)
- SLAIN1 (SLAIN motif family member 1)
- SLC13A4 (solute carrier family 13 member 4)
- SLC25A6 (solute carrier family 25 member 6)
- SMC1B (structural maintenance of chromosomes 1B)
- SMYD3 (SET and MYND domain containing 3)
- SPTBN1 (spectrin beta, non-erythrocytic 1)
- STAG1 (stromal antigen 1)
- TBC1D16 (TBC1 domain family member 16)
- TBC1D2B (TBC1 domain family member 2B)
- TLK1 (tousled like kinase 1)
- TOLLIP (toll interacting protein)
- TPRKB (TP53RK binding protein)
- TRHDE (thyrotropin releasing hormone degrading enzyme)
- TSTD2 (thiosulfate sulfurtransferase like domain containing 2)
- UCK1 (uridine-cytidine kinase 1)
- WSB1 (WD repeat and SOCS box containing 1)
- XKR6 (XK related 6)
- ZADH2 (zinc binding alcohol dehydrogenase domain containing 2)
- ZC3H12C (zinc finger CCCH-type containing 12C)
- ZNF654 (zinc finger protein 654)
- ZPBP1 (zona pellucida binding protein 1)

Predicted targets, score 90 to 100 (38):
ARHGEF38, ATRN, BTAF1, CYP2AC2, DCP1A, DPH5, ERH, GPR155, GSPT2, H2AC34, HHLA2, IL16, IMMP2L, KCNV1, KSR1, KYNU, LOC100857573, LOC107050459, MTA3, NAMPTP1, NETO2, NFX1, PDE3A, PRNP, RAD51B,
RAI14, RPRD1A, SALL1, SEPTIN6, SLC38A2, STOX2, STUB1, STXBP5, TERF1, TIMD4, VASH2, ZDHHC2, ZMYND11

Transcript models since retired from RefSeq, score 80 or more (55):
XM_003642995 XM_004935339 XM_004940844 XM_004940845 XM_004941065 XM_004942651 XM_004942746 XM_004943009 XM_004943012 XM_004947466 XM_015275946 XM_015276157 XM_015276158 XM_015276553 XM_015276555 XM_015276556 XM_015277246 XM_015278634 XM_015279477 XM_015279485 XM_015280948 XM_015281796 XM_015282541 XM_015282543 XM_015283933
XM_015283950 XM_015283951 XM_015283984 XM_015284328 XM_015284329 XM_015284330 XM_015284332 XM_015284333 XM_015284901 XM_015285251 XM_015285252 XM_015285253 XM_015285351 XM_015285356 XM_015285474 XM_015285721 XM_015287355 XM_015287545 XM_015289359 XM_015289598 XM_015289942 XM_015291850 XM_015292386 XM_015292761 XM_015297152
XM_015297153 XM_015297154 XM_015297479 XM_015301124 XM_420344
